Mirtazapine H1-Antihistamine Action
Homo sapiens, SMPDB, Enrichment Map gene sets

Identifier: SMP0062885

Genes (8):
GNAQ, GNB1, GNG2, HRH1, ITPR1, NFKB1, PLCB1, PRKCB
